GO term: negative regulation of glucose catabolic process to lactate via pyruvate
Species: Mus musculus
Database: Gene Ontology annotations
Description: Any process that stops, prevents or reduces the frequency, rate or extent of glucose catabolic process to lactate via pyruvate.
Identifier: GO:1904024
Synonyms: down regulation of glucose catabolic process to lactate via pyruvate; down regulation of glucose fermentation to lactate via pyruvate; down regulation of homofermentation; down regulation of homofermentative lactate fermentation; down regulation of homofermentative pathway; down regulation of homolactate fermentation
Parent terms: is a negative regulation of catabolic process; is a negative regulation of small molecule metabolic process; is a negative regulation of fermentation; is a regulation of glucose catabolic process to lactate via pyruvate
Regulates: negatively regulates pyruvate fermentation to lactate
Aspect: biological process
Evidence codes: IMP mutant phenotype; ISO sequence orthology

Genes annotated directly (3):
- Trp53 (transformation related protein 53): acts upstream of or within, IMP (occurs in cardiac muscle cell; negatively regulates pyruvate fermentation to lactate) PMID:20935145
- Tigar (Trp53 induced glycolysis regulatory phosphatase): acts upstream of or within, IMP (occurs in cardiac muscle cell; negatively regulates pyruvate fermentation to lactate) PMID:20935145
- Slc25a12 (solute carrier family 25 (mitochondrial carrier, Aralar), member 12): involved in, ISO
